autosomal dominant auditory neuropathy 1
Danio rerio, Alliance of Genome Resources disease annotations

An autosomal dominant nonsyndromic deafness characterized by preservation of outer hair cell function and abnormal or absent auditory brainstem responses that has material basis in heterozygous mutation in the DIAPH3 gene on chromosome 13q.

Identifier: DOID:0060690
Synonyms: auditory neuropathy, nonsyndromic dominant; AUNA1; DIAPH3-RELATED CONDITION; NSDAN
Parent terms: is a autosomal dominant nonsyndromic deafness; is a Auditory Neuropathy
Evidence codes: IEA electronic annotation

Associated genes (2):
- diaph2 (diaphanous related formin 2): implicated via orthology, IEA based on dia (Dme)
- diaph3 (diaphanous related formin 3): implicated via orthology, IEA based on DIAPH3 (Hsa), Diaph3 (Mmu)
